GO term: cysteine-type aminopeptidase activity
Species: Rattus norvegicus
Database: Gene Ontology annotations
Description: Catalysis of the hydrolysis of a single N-terminal amino acid residue from a polypeptide chain by a mechanism in which the sulfhydryl group of a cysteine residue at the active center acts as a nucleophile.
Identifier: GO:0070005
Parent terms: is a aminopeptidase activity; is a cysteine-type exopeptidase activity
Aspect: molecular function
Evidence codes: IEA electronic annotation; ISO sequence orthology

Genes annotated directly (2):
- Actmap (actin maturation protease): enables, IEA; ISO
- Blmh (bleomycin hydrolase): enables, IEA
